Functional Gastrointestinal Disorders
Homo sapiens, Harmonizome dataset DisGeNET Gene-Disease Associations

Link: https://www.disgenet.org/browser/0/1/0/C0559031
Set type: disease
Association: gene-disease associations curated from genetic association studies
Measurement: genetic association by data aggregation from genome-wide association and other genetic association studies

Genes (31):
- ABCC2 (ATP binding cassette subfamily C member 2)
- NR1H4 (nuclear receptor subfamily 1 group H member 4)
- NPR3 (natriuretic peptide receptor 3)
- GPBAR1 (G protein-coupled bile acid receptor 1)
- ATP12A (ATPase H+/K+ transporting non-gastric alpha2 subunit)
- POMC (proopiomelanocortin)
- MTR (5-methyltetrahydrofolate-homocysteine methyltransferase)
- NFE2L2 (NFE2 like bZIP transcription factor 2)
- NPSR1 (neuropeptide S receptor 1)
- CYP2D6 (cytochrome P450 family 2 subfamily D member 6 (gene/pseudogene))
- BDNF (brain derived neurotrophic factor)
- IL4 (interleukin 4)
- CHD8 (chromodomain helicase DNA binding protein 8)
- PARM1 (prostate androgen-regulated mucin-like protein 1)
- TRPV4 (transient receptor potential cation channel subfamily V member 4)
- MTHFR (methylenetetrahydrofolate reductase)
- KEAP1 (kelch like ECH associated protein 1)
- ADRA2C (adrenoceptor alpha 2C)
- CRP (C-reactive protein)
- FAAH (fatty acid amide hydrolase)
- ACAD8 (acyl-CoA dehydrogenase family member 8)
- ATP4A (ATPase H+/K+ transporting subunit alpha)
- TLR4 (toll like receptor 4)
- GUCY2C (guanylate cyclase 2C)
- CSF3 (colony stimulating factor 3)
- EDN1 (endothelin 1)
- SLC6A2 (solute carrier family 6 member 2)
- OPRM1 (opioid receptor mu 1)
- MYLK (myosin light chain kinase)
- CCK (cholecystokinin)
- GAST (gastrin)
